Paget's Disease, Mammary
Homo sapiens, DisGeNET, all sources

UMLS: C0030185
Class: Neoplastic Process

Score below 0.1, mostly text-mined (8):
- ERBB2 (erb-b2 receptor tyrosine kinase 2)
- CCND1 (cyclin D1)
- CTNNB1 (catenin beta 1)
- FOXA1 (forkhead box A1)
- KRT7 (keratin 7)
- NEU1 (neuraminidase 1)
- NEURL1 (neuralized E3 ubiquitin protein ligase 1)
- CD274 (CD274 molecule)
